Organism: Rattus norvegicus
Source: Alliance of Genome Resources disease annotations
Evidence codes: IEA electronic annotation

Associated genes (1):
- Dchs1 (dachsous cadherin-related 1): implicated via orthology, IEA based on DCHS1 (Hsa)

Disease: Van Maldergem syndrome 1
A Van Maldergem syndrome that has material basis in homozygous mutation in the DCHS1 gene on chromosome 11p15.
Identifier: DOID:0080585
Synonyms: VMLDS1
Parent terms: is a Van Maldergem syndrome
